Organism: Canis lupus familiaris
Source: Gene Ontology annotations
Aspect: cellular component
Evidence codes: IEA electronic annotation

Genes annotated directly (1):
- LIFR (LIF receptor subunit alpha): part of, IEA

GO term: type II oncostatin-M receptor complex
A heterodimeric receptor for the cytokine LIF (leukemia inhibitory factor). In humans the receptor complex is made up of the gene products gp130 and LIFR.
Identifier: GO:0140370
Synonyms: leukemia inhibitory factor receptor complex
Parent terms: is a plasma membrane signaling receptor complex
